# DIHYDROPROGESTERONE

Organism: Homo sapiens
Source: DSigDB
Evidence: PubChem bioassay activity

Targets (3):
- TRHR (thyrotropin releasing hormone receptor)
- DRD1 (dopamine receptor D1)
- NLRP3 (NLR family pyrin domain containing 3)
